Organism: Homo sapiens
Source: DisGeNET, curated associations
Class: Disease or Syndrome

Associated genes (14):
- TLR4 (toll like receptor 4): score 0.31; CTD; 1 papers
- CASP3 (caspase 3): score 0.30; CTD; 1 papers
- CAT (catalase): score 0.30; CTD; 1 papers
- CHRM2 (cholinergic receptor muscarinic 2): score 0.30; CTD; 1 papers
- GRM5 (glutamate metabotropic receptor 5): score 0.30; CTD; 1 papers
- HGF (hepatocyte growth factor): score 0.30; CTD; 1 papers
- INSR (insulin receptor): score 0.30; CTD; 1 papers
- LEPR (leptin receptor): score 0.30; CTD; 1 papers
- MME (membrane metalloendopeptidase): score 0.30; CTD; 1 papers
- MMP2 (matrix metallopeptidase 2): score 0.30; CTD; 1 papers
- MMP9 (matrix metallopeptidase 9): score 0.30; CTD; 1 papers
- NTF3 (neurotrophin 3): score 0.30; CTD; 1 papers
- SGK1 (serum/glucocorticoid regulated kinase 1): score 0.30; CTD; 1 papers
- TGFB1 (transforming growth factor beta 1): score 0.30; CTD; 1 papers

Disease: Diabetic Neuralgia
UMLS: C0751074
